positive regulation of smoothened signaling pathway
Mus musculus, Gene Ontology annotations

Any process that activates or increases the frequency, rate or extent of smoothened signaling.

Identifier: GO:0045880
Synonyms: positive regulation of hedgehog signaling pathway; positive regulation of hh signaling pathway; positive regulation of smoothened signalling pathway; up regulation of smoothened signaling pathway; up-regulation of smoothened signaling pathway; upregulation of smoothened signaling pathway
Parent terms: is a regulation of smoothened signaling pathway; is a positive regulation of signal transduction
Regulates: positively regulates smoothened signaling pathway
Aspect: biological process
Evidence codes: IBA biological aspect of ancestor; IDA direct assay; IEA electronic annotation; IGI genetic interaction; IMP mutant phenotype; ISO sequence orthology; ISS sequence or structural similarity

Genes annotated directly (53):
- Armc9 (armadillo repeat containing 9): involved in, IDA PMID:29459677
- Arrb1 (arrestin, beta 1): involved in, IDA PMID:18497258
- Arrb2 (arrestin, beta 2): involved in, IDA PMID:18497258
- Boc (BOC cell adhesion associated, oncogene regulated): involved in, IDA PMID:16647304; IMP PMID:17086203; IDA PMID:21664576; IDA PMID:33038332; 1 more
- Ccdc66 (coiled-coil domain containing 66): involved in, IMP PMID:40729374
- Cdk1 (cyclin dependent kinase 1): involved in, IEA; ISO
- Cdon (cell adhesion associated, oncogene regulated): involved in, IMP PMID:16647303; IDA PMID:16647304; IDA PMID:21664576; IDA PMID:33038332; 1 more
- Chsy1 (chondroitin sulfate synthase 1): acts upstream of or within, IMP PMID:22280990
- Cibar1 (CBY1 interacting BAR domain containing 1): involved in, IMP PMID:29459677
- Ctnna1 (catenin alpha 1): acts upstream of or within, IGI with Smo (positively regulates smoothened signaling pathway) PMID:16543460
- Cyp27a1 (cytochrome P450, family 27, subfamily a, polypeptide 1): involved in, IDA PMID:30340023
- Dlg5 (discs large MAGUK scaffold protein 5): involved in, IMP PMID:25644602
- Drc4 (dynein regulatory complex subunit 4): involved in, IMP PMID:21659505; IBA
- Dync2h1 (dynein cytoplasmic 2 heavy chain 1): acts upstream of or within, IMP (occurs in fibroblast) PMID:18488998
- Evc (EvC ciliary complex subunit 1): involved in, IMP PMID:17660199
- Fgf9 (fibroblast growth factor 9): acts upstream of or within, IDA (positively regulates smoothened signaling pathway) PMID:16540513; IMP (positively regulates smoothened signaling pathway) PMID:16778080
- Foxa1 (forkhead box A1): acts upstream of or within, IGI with Foxa2 (positively regulates smoothened signaling pathway) PMID:23383217
- Foxa2 (forkhead box A2): acts upstream of or within, IGI with Foxa1 (positively regulates smoothened signaling pathway) PMID:23383217
- Gas1 (growth arrest specific 1): acts upstream of or within, IDA PMID:17504940; IMP (positively regulates smoothened signaling pathway) PMID:17504940; IMP (positively regulates smoothened signaling pathway) PMID:17525797 | involved in, IDA PMID:21664576; IDA PMID:33038332; IEA; ISO
- Gorab (golgin, RAB6-interacting): acts upstream of or within, IMP (part of dorsal/ventral neural tube patterning) PMID:26967474
- Gpc3 (glypican 3): acts upstream of or within, IMP (positively regulates smoothened signaling pathway) PMID:19733558
- Grk2 (G protein-coupled receptor kinase 2): involved in, IDA PMID:39138140; IEA; ISO
- Hhat (hedgehog acyltransferase): involved in, IDA PMID:15075292; IDA PMID:23112049; IEA; ISO
- Hsd11b2 (hydroxysteroid 11-beta dehydrogenase 2): involved in, IDA PMID:30340023
- Ift172 (intraflagellar transport 172): acts upstream of or within, IMP (occurs in fibroblast) PMID:18488998
- Intu (inturned planar cell polarity protein): acts upstream of or within, IMP (positively regulates smoothened signaling pathway) PMID:22935613
- Isl1 (ISL1 transcription factor, LIM/homeodomain): involved in, ISO; IEA
- Kif3a (kinesin family member 3A): involved in, IDA PMID:18497258
- Kif7 (kinesin family member 7): involved in, IMP PMID:19549984; IMP PMID:19666503
- Ndst1 (N-deacetylase/N-sulfotransferase (heparan glucosaminyl) 1): acts upstream of or within, IGI with Shh (occurs in nose) PMID:16020517; IGI with Shh (occurs in forebrain) PMID:16020517; IGI with Shh (occurs in midbrain) PMID:16020517; IGI with Shh (occurs in lower jaw skeleton) PMID:16020517
- Pdcl (phosducin-like): involved in, IMP PMID:29290584
- Por (cytochrome p450 oxidoreductase): involved in, ISO; IEA
- Prrx1 (paired related homeobox 1): acts upstream of or within, IGI with Prrx2 (positively regulates smoothened signaling pathway) PMID:11532916
- Prrx2 (paired related homeobox 2): acts upstream of or within, IGI with Prrx1 (positively regulates smoothened signaling pathway) PMID:11532916
- Rab34 (RAB34, member RAS oncogene family): involved in, IMP PMID:29290584
- Scube1 (signal peptide, CUB domain, EGF-like 1): acts upstream of or within, IDA PMID:25639508 | involved in, IEA
- Scube2 (signal peptide, CUB domain, EGF-like 2): acts upstream of or within, IDA PMID:25639508 | involved in, IDA PMID:22677548; IDA PMID:22902404; IDA PMID:33038332; IEA; 1 more
- Scube3 (signal peptide, CUB domain, EGF-like 3): acts upstream of or within, IDA PMID:25639508 | involved in, IEA
- Sfrp1 (secreted frizzled-related protein 1): involved in, IEA; ISO
- Shox2 (SHOX homeobox 2): acts upstream of or within, IMP (positively regulates smoothened signaling pathway) PMID:17481601
- Skor2 (SKI family transcriptional corepressor 2): acts upstream of or within, IMP (positively regulates smoothened signaling pathway) PMID:21937600
- Smo (smoothened, frizzled class receptor): acts upstream of or within, IMP PMID:16459297 | involved in, IDA PMID:33886552
- Smurf1 (SMAD specific E3 ubiquitin protein ligase 1): involved in, IDA PMID:24925320; IEA
- Smurf2 (SMAD specific E3 ubiquitin protein ligase 2): involved in, IDA PMID:24925320; IEA
- Stk36 (serine/threonine kinase 36): involved in, IDA PMID:18600476; IDA PMID:38096226; IEA; ISO
- Tedc1 (tubulin epsilon and delta complex 1): involved in, IMP PMID:29459677
- Tedc2 (tubulin epsilon and delta complex 2): involved in, IMP PMID:29459677
- Tmem216 (transmembrane protein 216): involved in, IMP PMID:38261656
- Ttc23 (tetratricopeptide repeat domain 23): involved in, IMP PMID:29459677
- Tubd1 (tubulin, delta 1): involved in, IMP PMID:29290584
- Txndc15 (thioredoxin domain containing 15): involved in, IMP PMID:29459677
- Ulk4 (unc-51-like kinase 4): involved in, IDA PMID:38096226; IEA; ISO
- Wnt9a (WNT family member 9A): acts upstream of or within, IMP (positively regulates smoothened signaling pathway) PMID:16818445

Genes annotated directly: involved in, ISS; IEA; ISO (5):
- Dyrk2 (dual-specificity tyrosine phosphorylation regulated kinase 2)
- Mapk1 (mitogen-activated protein kinase 1)
- Setd7 (SET domain containing (lysine methyltransferase) 7)
- Shh (sonic hedgehog signaling molecule)
- Ulk3 (unc-51-like kinase 3)

Genes annotated directly: involved in, ISO (4):
Dhh Gli1 Ihh Uchl5
